Organism: Homo sapiens
Source: Human Phenotype Ontology gene annotations

Genes with this phenotype in their diseases (1):
- RTTN (rotatin): Microcephalic cortical malformations-short stature due to RTTN deficiency (ORPHA:468631, occasional)

Further genes annotated to more specific terms (130):
- ARID1B (AT-rich interaction domain 1B)
- RAB23 (RAB23, member RAS oncogene family)
- TBX5 (T-box transcription factor 5)
- WNT5A (Wnt family member 5A)
- NADSYN1 (NAD synthetase 1)
- DCHS1 (dachsous cadherin-related 1)
- TAF1 (TATA-box binding protein associated factor 1)
- RMRP (RNA component of mitochondrial RNA processing endoribonuclease)
- HIVEP2 (HIVEP zinc finger 2)
- OTUD6B (OTU deubiquitinase 6B)
- KIF15 (kinesin family member 15)
- LRRC7 (leucine rich repeat containing 7)
- FAT4 (FAT atypical cadherin 4)
- B9D2 (B9 domain containing 2)
- USP9X (ubiquitin specific peptidase 9 X-linked)
- FDXR (ferredoxin reductase)
- ERI1 (exoribonuclease 1)
- NDUFB11 (NADH:ubiquinone oxidoreductase subunit B11)
- SETD5 (SET domain containing 5)
- AEBP1 (AE binding protein 1)
- WLS (Wnt ligand secretion mediator)
- COLEC10 (collectin subfamily member 10)
- WHCR (Wolf-Hirschhorn syndrome)
- PAFAH1B1 (platelet activating factor acetylhydrolase 1b regulatory subunit 1)
- EXTL3 (exostosin like glycosyltransferase 3)
- DVL3 (dishevelled segment polarity protein 3)
- MED12 (mediator complex subunit 12)
- NXN (nucleoredoxin)
- CLIP2 (CAP-Gly domain containing linker protein 2)
- MSL2 (MSL complex subunit 2)
- PSMD12 (proteasome 26S subunit, non-ATPase 12)
- B3GLCT (beta 3-glucosyltransferase)
- TOP2B (DNA topoisomerase II beta)
- NSD2 (nuclear receptor binding SET domain protein 2)
- VANGL1 (VANGL planar cell polarity protein 1)
- HNRNPK (heterogeneous nuclear ribonucleoprotein K)
- PTBP1 (polypyrimidine tract binding protein 1)
- BAP1 (BRCA1 associated deubiquitinase 1)
- DHPS (deoxyhypusine synthase)
- SLC6A11 (solute carrier family 6 member 11)
- FRYL (FRY like transcription coactivator)
- PRMT7 (protein arginine methyltransferase 7)
- ANK1 (ankyrin 1)
- TBX1 (T-box transcription factor 1)
- GNB2 (G protein subunit beta 2)
- ELN (elastin)
- BUD23 (BUD23 rRNA methyltransferase and ribosome maturation factor)
- ASXL1 (ASXL transcriptional regulator 1)
- TBL2 (transducin beta like 2)
- ZNF699 (zinc finger protein 699)
- MAN2C1 (mannosidase alpha class 2C member 1)
- KMT2A (lysine methyltransferase 2A)
- CAPRIN1 (cell cycle associated protein 1)
- TMEM270 (transmembrane protein 270)
- RFC2 (replication factor C subunit 2)
- CAMK2G (calcium/calmodulin dependent protein kinase II gamma)
- MASP1 (MBL associated serine protease 1)
- RPL10 (ribosomal protein L10)
- SMC5 (structural maintenance of chromosomes 5)
- DICER1 (dicer 1, ribonuclease III)
- CPLX1 (complexin 1)
- KCNK9 (potassium two pore domain channel subfamily K member 9)
- FUZ (fuzzy planar cell polarity protein)
- YWHAE (tyrosine 3-monooxygenase/tryptophan 5-monooxygenase activation protein epsilon)
- SPOP (speckle type BTB/POZ protein)
- FANCF (FA complementation group F)
- SUGCT (succinyl-CoA:glutarate-CoA transferase)
- PIGG (phosphatidylinositol glycan anchor biosynthesis class G (EMM blood group))
- CTBP1 (C-terminal binding protein 1)
- PRR12 (proline rich 12)
- FGFRL1 (fibroblast growth factor receptor like 1)
- LETM1 (leucine zipper and EF-hand containing transmembrane protein 1)
- FKBP6 (FKBP prolyl isomerase family member 6 (inactive))
- STX1A (syntaxin 1A)
- BRPF1 (bromodomain and PHD finger containing 1)
- CDK10 (cyclin dependent kinase 10)
- AFF3 (ALF transcription elongation factor 3)
- DEAF1 (DEAF1 transcription factor)
- VPS37D (VPS37D subunit of ESCRT-I)
- NCAPG2 (non-SMC condensin II complex subunit G2)
- CD96 (CD96 molecule)
- SMG9 (SMG9 nonsense mediated mRNA decay factor)
- TBXT (T-box transcription factor T)
- TBX4 (T-box transcription factor 4)
- KDM6B (lysine demethylase 6B)
- FZD2 (frizzled class receptor 2)
- TM2D3 (TM2 domain containing 3)
- HIC1 (HIC ZBTB transcriptional repressor 1)
- WNT7A (Wnt family member 7A)
- LIMK1 (LIM domain kinase 1)
- NCF1 (neutrophil cytosolic factor 1)
- MED16 (mediator complex subunit 16)
- EIF4H (eukaryotic translation initiation factor 4H)
- BAZ1B (bromodomain adjacent to zinc finger domain 1B)
- CAPN15 (calpain 15)
- TCF4 (transcription factor 4)
- ZIC3 (Zic family zinc finger 3)
- GTF2I (general transcription factor IIi)
- DONSON (DNA replication fork stabilization factor DONSON)
- CTCF (CCCTC-binding factor)
- ROR2 (ROR family WNT receptor 2)
- SMAD4 (SMAD family member 4)
- POLA1 (DNA polymerase alpha 1, catalytic subunit)
- NELFA (negative elongation factor complex member A)
- DVL1 (dishevelled segment polarity protein 1)
- DNAJC30 (DnaJ heat shock protein family (Hsp40) member C30)
- DHCR7 (7-dehydrocholesterol reductase)
- RNU5B-1 (RNA, U5B small nuclear 1)
- H4C5 (H4 clustered histone 5)
- SHANK3 (SH3 and multiple ankyrin repeat domains 3)
- TMCO1 (transmembrane and coiled-coil domains 1)
- EBP (EBP cholestenol delta-isomerase)
- KANSL1 (KAT8 regulatory NSL complex subunit 1)
- KMT2D (lysine methyltransferase 2D)
- GTF2IRD1 (GTF2I repeat domain containing 1)
- SMOC1 (SPARC related modular calcium binding 1)
- KDM6A (lysine demethylase 6A)
- GTF2IRD2 (GTF2I repeat domain containing 2)
- BICD2 (BICD cargo adaptor 2)
- HOXA13 (homeobox A13)
- SLC6A1 (solute carrier family 6 member 1)
- HCCS (holocytochrome c synthase)
- METTL27 (methyltransferase like 27)
- DYRK1A (dual specificity tyrosine phosphorylation regulated kinase 1A)
- GNS (glucosamine (N-acetyl)-6-sulfatase)
- LIFR (LIF receptor subunit alpha)
- SCARF2 (scavenger receptor class F member 2)
- ODC1 (ornithine decarboxylase 1)
- VANGL2 (VANGL planar cell polarity protein 2)
- COX7B (cytochrome c oxidase subunit 7B)

Phenotype: Sacrococcygeal pilonidal abnormality
The presence of a cyst, fistula, or abscess in the sacrococcygeal region (gluteal crease) characteristically accompanied by hair and skin folds.
Identifier: HP:0010767
Parent terms: is a Abnormal sacrum morphology
Child terms with annotated genes: Sacral dimple (127); Pilonidal sinus (3)
